microRNA set: GO0006749 glutathione metabolic process
Species: Rattus norvegicus
Database: miEAA, miRWalk GO mature

microRNAs (3):
rno-miR-290, rno-miR-145-5p, rno-miR-292-5p
